Organism: Homo sapiens
Source: Harmonizome dataset GDSC Cell Line Gene Expression Profiles
Set type: cell line
Association: gene-cell line associations by differential expression of gene across cell lines
Measurement: gene expression by microarray

High expression (100):
STRN3, SLC25A21, CEP55, POLE2, PALS1, PRORP, AMFR, MPDU1, USP25, SCFD1, MAP4K5, TMX1, MGAT2, HERC4, TUBGCP5, PPP4R1, RPRD1A, ERBIN, NEDD4, MYO19, LRRC20, BLTP2, KCTD9, ARHGAP5, CUTC,
TMOD3, DONSON, AP4S1, PSMD11, EFHD2, PITRM1, DMAC2L, GUF1, NUMB, TIAM2, RNF115, VCP, POP5, MYBL1, SPAG5, DNAJB4, RANBP1, OSMR, SRP54, KIF23, LOC400655, MBIP, TKTL1, COMMD3, AVPI1,
SLC22A2, RNASEH1, SS18, KLHDC2, TXNRD2, DDX56, H2BC12L, CABYR, CRK, EIF5A, MICAL3, PRKAG2, ADK, FLII, DBR1, CEP76, BAG2, HEATR3, ATP10A, NUP155, BAZ1A, ELAC2, TIPIN, CRKL, ADAMTS7,
CDC6, UGDH, COMMD4, PIP5K1A, MAP3K14, UBXN8, ADGRG6, CTNNAL1, ANXA7, KIAA0586, MRPL19, PPP3R1, CCN5, CORO1C, CBR1, PRPF4, PTP4A1, IARS2, PPP2CA, MELK, ZFYVE21, ARF6, STOML2, ARMC7, SMC2

Low expression (231):
UPF3A, DDX6, HGF, MACROD1, KEAP1, NOP53, PHF3, NEURL1, SNTG1, PEX16, PRB4, DGKB, CBX4, SLC13A2, CACNA1I, ACAD10, KIAA1217, NTRK2, CYP2E1, ALK, CADM3, SYT5, CORT, RPS4X, ACSL5,
CCDC14, UBN1, DOP1A, ESR1, MPC1, SLCO3A1, SOX5, EIF2B5, SARM1, GRIK1, NPR1, ATP8A2, TTLL1, NFIX, TSPAN31, TBL3, EMD, IL12RB2, LHPP, CEP104, TNFSF4, RRAGC, PADI4, ELOA2, CD52,
SVEP1, BBC3, BCL11A, IL1RAPL1, SULF1, IMPG1, ECM1, LAMB4, PRSS1, DMRT1, HTR3A, LRRC17, PER2, TMEM184C, TRAPPC6A, GNRHR, CDH8, IL2, FAM3A, FABP3, RPS11, SLC16A4, LIMS2, DRG2, TPT1,
ACE2, SSR4, RPL39, CELF1, MLANA, RXRB, GZMK, WDTC1, NADSYN1, IGF1, DNAJC1, TAL1, PSG9, KATNIP, ATP6AP1, RPS15A, RPL5, MYBPC1, ZNF440, BACH2, ZNF174, USP36, ADRA1D, CFTR, TRPC5,
AKAP4, RPL28, CEACAM3, SUCLG1, SLIT3, IFNA8, COL1A2, TAS2R4, LILRB2, TAS2R1, ING4, PEG3, COL7A1, CAPN3, AMPD2, PTPRA, DAPK2, KAT8, CLEC4A, GUCY1B2, PIDD1, GPC6, ONECUT2, HUWE1, SLC8B1,
RPS8, CLCA3P, WWOX, PTOV1, TBX2, DLGAP4, KLHL24, RPL10, SIKE1, ALDH3B2, HLA-DOA, SMARCA4, SCN10A, SULT1B1, PPIB, SRRM2, OAS2, MYOC, DYNLRB1, SLC41A3, GK2, FRG1, SLC26A3, ZNF136, MUSK,
AQP4, SPSB3, GLRA1, TTC19, TMEM94, RPL18, MNT, OCA2, SLC16A7, SIRT3, LOC390998, ASPN, EEF1A1, PIK3R2, FBXW7, AHSP, ELL, CHN2, CPS1, VPS4A, VPS16, MYO15B, SCRG1, GATA4, CCNG2,
LCMT1, PGLS, SPATA1, RPS18, SPANXC, MAB21L1, EIF4ENIF1, GLI3, SMR3A, ZNF197, MRPL23, KDM8, SSBP3, EIF3F, SSX2, MOSPD2, DNAH9, FAM13C, FGF5, PEMT, PPFIA3, RPL41, USP27X, KLC2, PAPPA,
UBOX5, CD3G, CARTPT, MATN1, CFAP44, DPYS, EMX2, ZNF407, DNPEP, KCTD13, MEFV, HGFAC, F7, ANGPTL2, FAM53B, FPR1, LY96, PUM1, ATF6, EIF5A2, PHF8, ZNF142, DNAJC16, PLEKHA5, ISL1,
TRDN, IL23A, IL17A, PDE6C, EFNA2, PPP2R2B

Gene set: DU-145
A immortal human prostate gland-derived cell line cell that has the characteristics: Human cell line derived from brain metastasis of prostate carcinoma. TKG0604(Deposited from Tohoku Univ.). (Cell Line Ontology, CLO_0051536)
